GO term: racemase and epimerase activity, acting on carbohydrates and derivatives
Species: Gallus gallus
Database: Gene Ontology annotations
Description: Catalysis of a reaction that alters the configuration of one or more chiral centers in a carbohydrate molecule.
Identifier: GO:0016857
Parent terms: is a racemase and epimerase activity
Child terms with annotated genes: UDP-N-acetylglucosamine 4-epimerase activity (1); UDP-glucose 4-epimerase activity (1); aldose 1-epimerase activity (1); D-ribulose-phosphate 3-epimerase activity (1); UDP-N-acetylglucosamine 2-epimerase activity (1); heparosan-N-sulfate-glucuronate 5-epimerase activity (1); chondroitin-glucuronate 5-epimerase activity (2)
Aspect: molecular function
Evidence codes: IEA electronic annotation

Genes annotated directly (2):
- RPEL1 (ribulose-5-phosphate-3-epimerase like 1): enables, IEA
- GLCE (glucuronic acid epimerase): enables, IEA

Further genes annotated to more specific terms (5):
- DSE (dermatan sulfate epimerase)
- DSEL (dermatan sulfate epimerase like)
- GALE (UDP-galactose-4-epimerase)
- GALM (galactose mutarotase)
- GNE (glucosamine (UDP-N-acetyl)-2-epimerase/N-acetylmannosamine kinase)
